microRNA set: CHD6
Species: Homo sapiens
Database: miEAA, miRTarBase mature

microRNAs (1):
hsa-miR-335-5p
